Gene list: CSNK2A2
Species: Homo sapiens
Database: Harmonizome dataset PhosphoSitePlus Substrates of Kinases
Description: casein kinase 2, alpha prime polypeptide.  (NCBI Entrez Gene Database, 1459)
Link: http://www.ncbi.nlm.nih.gov/gene/1459
Set type: kinase
Association: substrate-kinase associations from low-throughput or high-throughput phosphoproteomics data
Measurement: association by data aggregation

Genes (10):
NKX3-1, HSF1, SMC3, CDC37, TYMS, CCNH, CSNK2B, SRPK1, CTNNB1, XRCC1
